# SOX4 (SRY-box transcription factor 4)

Organism: Homo sapiens
Source: ChEA3, GTEx co-expression library
Content: the 300 genes whose expression follows the factor's most closely across GTEx samples

Co-expressed genes (300):
MEX3A, PTK7, RPL3, RPL10, CPZ, RPL13A, GAS5, MCC, RPL5, RPS8, FOXL2NB, HNRNPA1, FOXL2, RPS3, WT1-AS, RBMX, VGLL4, RPS6, RPL35A, RPL23, TMEM98, RPL11, SMC5, RPS3A, RACK1,
KLHDC8A, RPS4X, AFAP1-AS1, SNHG32, RPL7, RPL10A, RPL17, EEF1A1, SINHCAF, MDK, RPL13, SIGLEC11, NONO, RPS24, LINC02126, ARRDC3, HNRNPA0, ZFP36L1, SYTL4, RPL7A, RPL8, ZNF300, RPL30, ACTG1, CPXM1,
RPL9, RPS20, RPS27, RPL22, CSNK1E, RPS15A, RPL34, RPS11, KDELR1, RBP1, RPL18, POLDIP3, RPS27A, RPS9, RPL14, RPL36A, TTC17, SULF2, TSHZ2, ACSM3, SPICE1, RPL26, PWWP3B, HNRNPD, NOP53,
PAWR, CPSF6, CLSTN2, TTC1, RUNX1, RPS12, GREB1, ZNF66, EEF2, DCAF16, RPL24, IGSF10, RPS16, RPS7, CDH11, CDH3, EEF1AKMT3, RPL36, RPL32, RPS18, SNCAIP, PTBP1, TGIF1, RPL12, IMPDH2,
SNHG29, KHDRBS1, YTHDC1, RPL41, ARX, BTF3, HAGH, TBC1D2B, RYK, MFAP2, RPL31, PRRC2C, BACE2, EIF3E, TIMP2, PRKCSH, SNHG1, RPL19, EEF1G, MSH6, RPS25, CCDC14, PCGF3, ZFAS1, RPL15,
FUBP1, PHF3, KIAA0232, BCLAF1, MON1A, UBE2Q2P1, ZFP36L2, CHD6, ACTR1A, RPS13, DHX15, TMEM200A, WFIKKN2, IGFBP5, NAALADL2, STT3B, RPS23, LINC01659, SNHG8, ARNT, SNAPC5, NUP160, KLF3-AS1, TRIM4, RPL4,
LHFPL2, RPS14, TM4SF1-AS1, TRMT44, FBL, MRPS11, RPS10, SEC31A, HS3ST1, WT1, RPL23A, BCL7B, ISLR, UBE2M, PINK1, HOXD3, NYNRIN, QSER1, PLEKHH2, RPS5, GATAD1, NBL1, CTPS2, RPL39, LAPTM4A,
SSR2, B4GALT1, FKBP7, ATP6V1E1, TUSC2, TIA1, ZNF662, FNBP1L, SFT2D2, TMEM248, LHX9, RIN2, RPL18A, TM9SF3, MMP14, UBE2L3, KMT2E, ZNF496, LRRC17, GLI2, EPHB4, PDGFRA, LEMD1-AS1, CD46, WDR27,
TTC28, RPLP0, SNHG7, UBXN8, CTDSPL2, EIF3D, ZNF207, RPL27A, EIF3L, SAV1, MMP7, LINC01391, PRP4K, ANAPC15, NCBP3, TM4SF1, AKTIP, PPIL4, ATPAF1, DENND4C, VTCN1, RPL29, CTDSP2, NPHP3, RPS21,
SRRM1, IGFBP4, POP4, LXN, SIGLEC16, UNK, MRPL28, PCMT1, CTNND1, ARHGEF28, ZNF841, TSHZ3, EDNRA, CREBZF, SRSF3, MARCHF2, ARHGEF38, SNRNP25, BABAM1, ZNF618, TMEM18, GTF2H5, KHNYN, TPT1, NFATC4,
PCBP2, GDE1, ZSCAN16-AS1, SH2D4A, PAXBP1, FXR2, TGIF2, H3-3B, CDC42EP1, COL16A1, VBP1, CEP95, ETFRF1, TCEAL9, TRAPPC13, CENPC, SMAD5, EVC2, TOMM40L, SNHG33, ACYP2, MKKS, RPL21, SPRYD7, ZNF627,
ROGDI, EIF4B, NR2F2, EEF1D, NFIB, GALNT10, BLOC1S1, EIF2S3, MOCS2, PIGX, ZNF609, NECTIN2, KHDC4, DIO3OS, NDUFAF1, LRP6, SLC30A7, GORAB, BNC2, SCRN3, CTTN, SFRP1, CTNNB1, LEPROT, ATP6V1D
